Organism: Homo sapiens
Source: Harmonizome dataset GAD Gene-Disease Associations
Set type: disease
Association: gene-disease associations curated from genetic association studies
Measurement: genetic association by data aggregation from genome-wide association and other genetic association studies

Genes (130):
HLA-DQA1, FCRL3, RELB, PIP4K2C, NOTCH4, FCGR2A, KLRK1, HLA-DQA2, CD14, FPGS, IL18, IL6, MTHFR, TAGAP, ADAD1, CD3G, ITGAV, NFKB1, FCGR3A, FCGR3B, TAP2, PRDM1, CD24, PRRC2A, MMEL1,
IRAK4, IL1RN, TNXB, NR3C1, RFC1, HLA-DRB5, TRAF6, PLCL2, ACAN, HSPA1L, IL1B, NFKBIA, CD69, CASP7, IL10, PIBF1, CCL21, ICAM3, TNFRSF1B, ICAM1, PRL, PRRT1, MBL2, PTPN2, SLC22A4,
IKBKE, ELP1, PARP1, IL33R, TNIP2, ABCB1, TNFRSF14, SELENOS, CTLA4, TGFB1, CXCL8, CD109, NFKB2, STAT4, PTPRT, PRKCQ, TTC7A, HLA-DRA, ABCC2, ABHD16A, CD101, PADI4, TNF, CD28, RARRES2,
IL23R, IL17A, MAP3K14, RAG1, HLA-DRB1, ABCC1, SERPINE1, IL21, TAX1BP1, PTPN22, NKIRAS1, PTGS2, HMOX1, TYMS, DNASE2, BTNL2, IL1A, CYP21A2, REL, HLA-DQB1, FOLR1, AIF1, C5, CD58, IL2,
LY6G6E, PTPRC, IFNB1, KLF12, BLTP1, NKIRAS2, MDM2, RELA, KLRC1, BANK1, CIITA, CD247, CD40, CD2, GGH, TTPA, IRF5, MAP3K1, KLRC2, KIF5A, CDK6, TP53, NHLH2, IKBKB, ADORA2A,
TSBP1, NFKBIB, NFKBIE, TRAF1, TNFAIP3

Gene list: arthritis, rheumatoid;
